Organism: Rattus norvegicus
Source: Gene Ontology annotations
Aspect: biological process
Evidence codes: ISO sequence orthology; ISS sequence or structural similarity

Genes annotated directly (1):
- Pou3f3 (POU class 3 homeobox 3): involved in, ISS; ISO

GO term: metanephric macula densa development
The process whose specific outcome is the progression of the metanephric macula densa over time, from its formation to the mature structure. The metanephric macula densa is an area of specialized cells in the distal tubule of the metanephros that makes contact with the vascular pole of the glomerulus.
Identifier: GO:0072227
Parent terms: is a macula densa development; is a metanephric nephron epithelium development; part of metanephric juxtaglomerular apparatus development
